Organism: Sus scrofa
Source: Gene Ontology annotations
Aspect: biological process
Evidence codes: IBA biological aspect of ancestor; IEA electronic annotation; ISS sequence or structural similarity

Genes annotated directly (3):
- ALOX15 (arachidonate 15-lipoxygenase): involved in, ISS
- CLEC3B (C-type lectin domain family 3 member B): involved in, IBA; IEA
- TMCO1 (transmembrane and coiled-coil domains 1): involved in, ISS

Genes annotated directly: involved in, IBA (5):
TNFRSF11A SOST CLEC11A RUNX3 CLEC3A

Genes annotated directly: involved in, IEA (14):
FGFR3 MESD ATP6V0A4 ADAMTS7 GDF2 SOX9 DMP1 EIF2AK3 SPP1 IBSP I3L7W9 EXT1 ADAMTS12 FZD9

Further genes annotated to more specific terms (58):
- MMP13 (matrix metallopeptidase 13)
- LGR4 (leucine rich repeat containing G protein-coupled receptor 4)
- PLXNB1 (plexin B1)
- ATF4 (activating transcription factor 4)
- CCN2 (cellular communication network factor 2)
- PRICKLE1 (prickle planar cell polarity protein 1)
- CTNNB1 (catenin beta 1)
- BMP2 (bone morphogenetic protein 2)
- ENPP1 (ectonucleotide pyrophosphatase/phosphodiesterase 1)
- INPPL1 (inositol polyphosphate phosphatase like 1)
- SFRP1 (secreted frizzled related protein 1)
- CLEC5A (C-type lectin domain containing 5A)
- SBDS (SBDS ribosome maturation factor)
- TNN (tenascin N)
- SEMA4D (semaphorin 4D)
- RYR1 (ryanodine receptor 1)
- METTL1 (methyltransferase 1, tRNA methylguanosine)
- LIMD1 (LIM domain containing 1)
- FIGNL1 (fidgetin like 1)
- SNAI1 (snail family transcriptional repressor 1)
- EPHA2 (EPH receptor A2)
- SNAI2 (snail family transcriptional repressor 2)
- GLIS1 (GLIS family zinc finger 1)
- CCDC154 (coiled-coil domain containing 154)
- RUNX2 (RUNX family transcription factor 2)
- BGLAP (bone gamma-carboxyglutamate protein)
- ALPL (alkaline phosphatase, biomineralization associated)
- GDF10 (growth differentiation factor 10)
- NPR2 (natriuretic peptide receptor 2)
- BMPR1B (bone morphogenetic protein receptor type 1B)
- CER1 (cerberus 1, DAN family BMP antagonist)
- DLX5 (distal-less homeobox 5)
- PTPRB (protein tyrosine phosphatase receptor type B)
- IFITM5 (interferon induced transmembrane protein 5)
- SP7 (Sp7 transcription factor)
- RHOA (ras homolog family member A)
- CYP24A1 (cytochrome P450 family 24 subfamily A member 1)
- PTH (parathyroid hormone)
- SMAD5 (SMAD family member 5)
- BMP3 (bone morphogenetic protein 3)
- ASPN (asporin)
- PANX3 (pannexin 3)
- ACVR2A (activin A receptor type 2A)
- PTHLH (parathyroid hormone like hormone)
- LOC102158609 (phosphoethanolamine/phosphocholine phosphatase)
- SMAD9 (SMAD family member 9)
- ANKH (ANKH inorganic pyrophosphate transport regulator)
- MEF2C (myocyte enhancer factor 2C)
- FOXC1 (forkhead box C1)
- LEF1 (lymphoid enhancer binding factor 1)
- CCL3L1 (chemokine (C-C motif) ligand 3-like 1)
- BMP7 (bone morphogenetic protein 7)
- PHOSPHO1 (phosphoethanolamine/phosphocholine phosphatase 1)
- CCN4 (cellular communication network factor 4)
- IGFBP2 (insulin like growth factor binding protein 2)
- BMPR2 (bone morphogenetic protein receptor type 2)
- IGFBP3 (insulin like growth factor binding protein 3)
- PTN (pleiotrophin)

GO term: ossification
The formation of bone or of a bony substance, or the conversion of fibrous tissue or of cartilage into bone or a bony substance.
Identifier: GO:0001503
Synonyms: bone biosynthesis; bone formation; osteogenesis
Parent terms: is a multicellular organismal process
Child terms with annotated genes: osteoblast differentiation (34); bone mineralization (21); replacement ossification (8); ossification involved in bone maturation (9); ossification involved in bone remodeling (1)
